negative regulation of immune system process (GO:0002683)
Homo sapiens, miEAA, GO Annotations indirect mature

microRNAs (36):
hsa-miR-5691, hsa-miR-199a-5p, hsa-miR-506-3p, hsa-miR-338-5p, hsa-miR-3714, hsa-miR-515-5p, hsa-miR-140-5p, hsa-miR-4793-5p, hsa-miR-592, hsa-miR-136-5p, hsa-miR-495-3p, hsa-miR-362-3p, hsa-miR-329-3p, hsa-miR-8485, hsa-miR-1-3p, hsa-miR-105-5p, hsa-miR-145-5p, hsa-miR-138-5p, hsa-miR-3910, hsa-miR-6792-3p, hsa-miR-335-5p, hsa-miR-548o-3p, hsa-miR-101-3p, hsa-miR-124-3p, hsa-let-7b-5p,
hsa-miR-519e-5p, hsa-miR-206, hsa-miR-1323, hsa-miR-101-5p, hsa-miR-3194-3p, hsa-miR-524-5p, hsa-miR-6884-3p, hsa-miR-1247-5p, hsa-miR-6805-3p, hsa-miR-4691-5p, hsa-miR-5196-3p
